Disease: Congenital central hypoventilation
Species: Homo sapiens
Database: DisGeNET, curated associations
UMLS: C1275808
Class: Disease or Syndrome

Associated genes (7):
- PHOX2B (paired like homeobox 2B): score 1.00; CTD, GENOMICS_ENGLAND, UNIPROT; 6 papers
- RET (ret proto-oncogene): score 0.75; CTD, GENOMICS_ENGLAND, UNIPROT; 3 papers
- BDNF (brain derived neurotrophic factor): score 0.62; GENOMICS_ENGLAND, ORPHANET, UNIPROT; 4 papers
- ASCL1 (achaete-scute family bHLH transcription factor 1): score 0.61; CTD, GENOMICS_ENGLAND; 0 papers
- EDN3 (endothelin 3): score 0.60; CTD, GENOMICS_ENGLAND, ORPHANET; 2 papers
- GDNF (glial cell derived neurotrophic factor): score 0.60; CTD, GENOMICS_ENGLAND, ORPHANET, UNIPROT; 1 papers
- MYO1H (myosin IH): score 0.30; ORPHANET; 1 papers
